Organism: Homo sapiens
Source: ChEA3 tissue library, all tissues
Content: genes co-expressed with the factor in samples of this tissue

Co-expressed genes (300):
KCNA4, TMEM185AP1, RP11-409C19.2, EMX2, RPS3AP24, AC005086.2, MED15P9, MAP6, CNGB1, ULK2, EPHB2, PTPRO, OXA1L, LMX1A, ORC6, ZFHX4, ZNF583, LHX5, CHN2, FAM227A, EFNA2, SYT13, ZC2HC1A, MAP1B, KRT18P38,
CNIH2, INSM1, CFAP210, MAGI2, MEX3A, NCOA6, LINGO1, ELFN1, C6orf52, TRUB2, EBF3, STMN2, YBX1P1, GPC2, PGBDF, RP11-395M19.1, ODAD4, BARHL2, ELAVL4, ZNF506, NGB, LRRIQ1, C3orf18, RIMKLA, CCNO,
NMNAT2, NPM1P30, GTF2IP1, RPL37A, TENM4, GLRA2, RPS3AP6, MNMIP1, SMARCD3, AL354828.2, GDAP1L1, UPF3B, COX7C, POMT2, RPL9, DRAXIN, LHX2, CELF4, RPS8P6, ARL5C, MTCO3P12, PCDHGB8P, RP11-21G15.1, THPO, TSSK1A,
TBC1D30, H3-3A, ZSCAN18, MYEF2, TMSB10, AL132640.1, RP11-6B6.3, FIMP1, NHLH2, DYNLT2B, H4C12, NACAD, ZNF431, MTATP8P2, CCDC40, TSPAN10, AC159540.14, ZNF428, ARX, YPEL1, ABCB5, IFT43, NALF1, CTD-2555K7.1, GRM7,
FEZF2, SEZ6L2, TTC6, ZFTA, ZNF738, KIF5C, RPL7AP15, FOXA2, HES6, DRC5, ZNF726, PRRG3, HMGN2P4, RPL38, TMSB15A, MTATP8P1, OTUD4P1, MGC2752, GPM6A, CAMK2N2, RPS29, COX7A2, RPL34, ISLR2, TUBBP2,
CHCHD3, DISP2, SKINT1L, RPS15AP40, KCTD1, RP11-572P18.1, TUBBP6, NCALD, RP11-164H5.1, EFS, CCDC28B, DAPK2, BRSK2, SRGAP3, TTC41P, PCBP4, NEK5, SLIT2, RP1-272E8.1, GJC1, CTD-3214H19.4, IFT22, RBP1, CARTPT, ZNF618,
RP11-624D20.1, GRIN3A, CHD7, RND2, RPL41, FZD3, METTL2A, RCN2, RP4-613B23.5, DYNC2I1, BEX3, ELOB, RP11-53I6.1, AC105052.1, CCDC39, DLK2, TMEM200C, RPL7AP71, DNAJB5, MAGED4B, ATG10, H3P6, CEP41, CCNB3P1, VSTM2L,
C9orf85, CACNB3, CHCHD6, RP11-692M12.5, MICOS13, PNISR, HAP1, ATP5MC1P7, ZBTB8A, PLEKHA5, VWA3A, TSHZ3, KRT18P35, TUBAP2, ZSWIM5, SLITRK1, INHBE, PRPF38B, AC129778.2, NBEAL1, ELAVL2, SOX2, RP11-61F5.1, MRPS33, TERB2,
CAMK4, NHLH1, ELAVL3, TMSB15B, KIF9, AC003002.6, RP11-7F18.1, MRE11P1, CACNA1E, GAP43, FAM229B, PPARA, ARL3, DNALI1, MAP2, CELF5, NOL4L, RP5-837M10.1, RPL37, CCDC177, HNRNPA1P46, RPS11, NOVA1, ZNF625, PPIG,
RPL17P37, UBL5, UBE2E3, ANKRD62, ATP5MJ, NUTM2E, COXFA4, SNRNP35, CDO1, RPS15AP11, PHF21B, PIPSL, CMC2, CLEC4G, DNAL1, BEX2, RPS27, KLHDC8B, NKAIN1, APCDD1, UQCR10, RPS15A, TMEM178B, GPX1P2, RPL36A,
ZNF766, KLHDC8A, DYNC1I2, IGDCC3, CHST12, RSF1, PRDX2, GNE, AC073065.3, NR4A2, CFAP141, CCDC28A-AS1, SNORC, TUBA1A, MARCKSL1, H3P44, ATP5F1E, ACBD4, PET100, AC004953.1, PIERCE1, H4C3, DNER, SLC4A8, SOX4,
RP11-382A20.3, NDUFV3, GPR173, RP11-411B6.6, AL590762.7, COMMD6, NDUFB4, KCTD18, USP42, DCST1, RPL7P17, CFAP126, LYPD5, DYNLT1, TOX3, POU3F3, RRN3, SOBP, GRK4, SSBP3, RPS15AP38, FLRT1, HECW1, RPL5P24, RP11-5N19.3

Transcription factor: DMRTA2 (DMRT like family A2)
